Organism: Danio rerio
Source: Gene Ontology annotations
Aspect: biological process
Evidence codes: IGI genetic interaction; IMP mutant phenotype

Genes annotated directly (3):
- ptger3 (prostaglandin E receptor 3 (subtype EP3)): acts upstream of or within, IMP PMID:28254818
- itgb1a (integrin subunit beta 1a): acts upstream of or within, IGI with egfl6 PMID:27780917; IMP PMID:27780917
- egfl6 (EGF like domain multiple 6): acts upstream of or within, IGI with itgb1a PMID:27780917; IMP PMID:27780917

GO term: positive regulation of sprouting angiogenesis
Any process that activates or increases the frequency, rate or extent of sprouting angiogenesis.
Identifier: GO:1903672
Synonyms: up regulation of sprouting angiogenesis; up-regulation of sprouting angiogenesis; upregulation of sprouting angiogenesis
Parent terms: is a positive regulation of angiogenesis; is a regulation of sprouting angiogenesis
Regulates: positively regulates sprouting angiogenesis
